Organism: Homo sapiens
Source: Enrichr library lncHUB lncRNA Co-Expression
Set type: genes whose expression correlates most with the named gene across public RNA-seq samples
Resource: https://amp.pharm.mssm.edu/lnchub/

Genes (100):
KIAA1143, CHIC1, MBD5, TOGARAM1, EPC2, SNRK, APPL1, WDFY3, DPP8, NPAT, SPRED1, AFF4, SLC35A5, PIK3C2A, HECW2, SEPTIN11, SMAD5, EVI5, ZNF441, CHM, TEAD1, DOCK4, ARHGAP5, MOSMO, ZNF699,
NF1, HCFC2, FAM199X, ABI2, RAPGEF2, BBS9, ZNF148, IPO11, TMEM184C, PEAK1, CLOCK, OSBPL8, RLIM, TBC1D5, ZNF555, DNAJC24, CREB1, ZC3H6, BLTP1, MIGA1, PURA, FER, ZYG11B, PP2D1, ATXN1,
ZBTB20, RGPD8, ERBIN, MTR, MKLN1, ZXDA, TBCEL, TMEM106B, GARRE1, PJA2, POLK, WDR35, CFAP97, ZNF510, SBF2, MFAP3, ZNF449, SKIC3, FKTN, MYO9A, SNX13, ARB2A, PRKAR1A, TNPO1, BMPR2,
ZFYVE16, AKAP11, CUL5, PTPRG, STXBP4, CPLANE1, RO60, MATR3, FNIP1, ITGAV, CREBRF, ARHGAP42, ARHGEF12, TASOR, TRIM23, ERCC6L2, UBR1, DNAJB14, BBX, TAOK1, C5orf24, FBXW11, FAT4, HDX, MINDY2

Gene set: PTPRG-AS1
